# GO0005911 cell cell junction

Organism: Mus musculus
Source: miEAA, miRWalk GO mature

microRNAs (30):
mmu-let-7b-5p, mmu-miR-124-3p, mmu-miR-125b-5p, mmu-miR-136-5p, mmu-miR-149-5p, mmu-miR-15a-5p, mmu-miR-16-5p, mmu-miR-17-5p, mmu-miR-181a-5p, mmu-miR-184-3p, mmu-miR-190a-5p, mmu-miR-19b-3p, mmu-miR-1a-3p, mmu-miR-200a-3p, mmu-miR-206-3p, mmu-miR-223-3p, mmu-miR-24-3p, mmu-miR-26a-5p, mmu-miR-297a-5p, mmu-miR-301b-3p, mmu-miR-31-5p, mmu-miR-324-3p, mmu-miR-340-5p, mmu-miR-34b-5p, mmu-miR-362-5p,
mmu-miR-425-5p, mmu-miR-541-5p, mmu-miR-758-3p, mmu-miR-7b-5p, mmu-miR-9-5p
